# increased protein kinase activity during mitosis

Organism: Schizosaccharomyces pombe
Source: PomBase single-locus phenotype annotations

A molecular function phenotype in which the observed rate of a protein kinase activity is increased during mitosis.

Genes whose perturbation gives this phenotype (1):
- cut12 (protein Cut12): cut12.s11 (amino_acid_mutation, Not assayed or wild type, Enzyme assay data) PMID:12815070

Identifier: FYPO:0007184
Synonyms: increased protein kinase activity during mitotic nuclear division
Parent terms: is a increased protein kinase activity
